# molybdopterin cofactor biosynthetic process

Organism: Rattus norvegicus
Source: Gene Ontology annotations
Aspect: biological process
Evidence codes: IEA electronic annotation; ISO sequence orthology

The chemical reactions and pathways resulting in the formation of the molybdopterin cofactor (Moco), essential for the catalytic activity of some enzymes, e.g. sulfite oxidase, xanthine dehydrogenase, and aldehyde oxidase. The cofactor consists of a mononuclear molybdenum (Mo-molybdopterin) or tungsten ion (W-molybdopterin) coordinated by one or two molybdopterin ligands.

Genes annotated directly (4):
- Gphn (gephyrin): involved in, IEA; ISO
- Mocos (molybdenum cofactor sulfurase): involved in, ISO
- Mocs1 (molybdenum cofactor synthesis 1): acts upstream of or within, ISO | involved in, IEA; ISO
- Mocs2 (molybdenum cofactor synthesis 2): involved in, IEA; ISO

Further genes annotated to more specific terms (2):
Mocs3 Nfs1

Identifier: GO:0032324
Synonyms: molybdopterin cofactor anabolism; molybdopterin cofactor synthesis
Parent terms: is a molybdopterin cofactor metabolic process; is a organophosphate biosynthetic process
Child terms with annotated genes: Mo-molybdopterin cofactor biosynthetic process (6)
